GO term: putrescine transmembrane transporter activity
Species: Canis lupus familiaris
Database: Gene Ontology annotations
Description: Enables the transfer of putrescine from one side of a membrane to the other. Putrescine is 1,4-diaminobutane, the polyamine formed by decarboxylation of ornithine and the metabolic precursor of spermidine and spermine.
Identifier: GO:0015489
Parent terms: is a polyamine transmembrane transporter activity
Child terms with annotated genes: ABC-type putrescine transporter activity (1)
Aspect: molecular function
Evidence codes: IEA electronic annotation

Genes annotated directly (3):
- SLC22A2 (solute carrier family 22 member 2): enables, IEA
- SLC47A1 (solute carrier family 47 member 1): enables, IEA
- SLC22A1 (solute carrier family 22 member 1): enables, IEA

Further genes annotated to more specific terms (1):
- ATP13A3 (ATPase 13A3)
